GO term: NAD+ synthase (glutamine-hydrolyzing) activity
Species: Schizosaccharomyces pombe
Database: Gene Ontology annotations
Description: Catalysis of the reaction: deamido-NAD+ + L-glutamine + ATP + H2O = L-glutamate + AMP + diphosphate + NAD+ + H+.
Identifier: GO:0003952
Synonyms: NAD synthase (glutamine-hydrolyzing) activity
Parent terms: is a carbon-nitrogen ligase activity, with glutamine as amido-N-donor
Aspect: molecular function
Evidence codes: IBA biological aspect of ancestor; IEA electronic annotation; IMP mutant phenotype

Genes annotated directly (1):
- qns1 (glutamine-dependent NAD(+) synthetase): enables, IMP (part of NAD+ biosynthetic process via the salvage pathway) PMID:39378339; IEA; IBA
